Organism: Homo sapiens
Source: DSigDB
Evidence: approved drug, ChEMBL activity

Targets (16):
- POLB (DNA polymerase beta): Potency 794.3 nM
- MAPT (microtubule associated protein tau): Potency 8912.5 nM; Potency 3162.3 nM
- MPHOSPH8 (M-phase phosphoprotein 8): Potency 2818.4 nM
- NPSR1 (neuropeptide S receptor 1): Potency 10000.0 nM
- APEX1 (apurinic/apyrimidinic endodeoxyribonuclease 1): Potency 1995.3 nM; Potency 3981.1 nM
- MAPK1 (mitogen-activated protein kinase 1): Potency 19952.6 nM; Potency 12589.3 nM
- TP53 (tumor protein p53): Potency 12589.3 nM
- BLM (BLM RecQ like helicase): Potency 19952.6 nM; Potency 10000.0 nM
- KAT2A (lysine acetyltransferase 2A): Potency 28183.8 nM
- POLI (DNA polymerase iota): Potency 707.9 nM
- POLH (DNA polymerase eta): Potency 1584.9 nM
- KDM4E (lysine demethylase 4E): Potency 22387.2 nM
- RECQL (RecQ like helicase): Potency 44668.4 nM; Potency 3162.3 nM; Potency 2818.4 nM; Potency 22387.2 nM
- EHMT2 (euchromatic histone lysine methyltransferase 2): Potency 1584.9 nM
- MBNL1 (muscleblind like splicing regulator 1): Potency 1584.9 nM
- POLK (DNA polymerase kappa): Potency 1412.5 nM

Compound: Mitoxantrone dihydrochloride
